GO term: hippo signaling
Species: Drosophila melanogaster
Database: Gene Ontology annotations
Description: An intracellular signaling cascade that starts with the activation of hippo (STK4/MST1 and STK3/MST2 in mammals and hpo kinase in Drosophila). Hippo then phosphorylates LATS1/2, which in turn phosphoylates the transcriptional co-activator YAP1 (yki in Drosophila), leading to its cytosolic retention and/or degradation.
Identifier: GO:0035329
Synonyms: hippo signal transduction; hippo signaling pathway
Parent terms: is a intracellular signal transduction
Aspect: biological process
Evidence codes: IBA biological aspect of ancestor; IDA direct assay; IEA electronic annotation; IGI genetic interaction; IMP mutant phenotype; TAS traceable author statement

Genes annotated directly (8):
- hpo (hippo): involved in, IDA PMID:12941273; IMP PMID:12941274; IMP PMID:14502294; IDA PMID:16096061; 17 more
- mats (mob as tumor suppressor): involved in, IGI with hpo PMID:15766530; IGI with hpo PMID:17347649; IMP PMID:19913529; IBA
- Mer (Merlin): involved in, IMP (has input Rae1) PMID:27494403
- Rae1 (Rae1): involved in, IMP PMID:27494403
- sav (salvador): involved in, IGI with wts, sav PMID:12941274; IDA PMID:16096061; IGI with wts PMID:17347649; IDA PMID:17889654; 6 more
- sd (scalloped): involved in, IEA; IBA
- wts (warts): involved in, IGI with sav, hpo PMID:12941274; IGI with hpo PMID:14502294; IDA PMID:16096061; IGI with ft PMID:16996265; 22 more
- yki (yorkie): involved in, IMP PMID:16096061; IDA PMID:17974916; IMP PMID:18256197; IMP PMID:18258486; 11 more
